PMPCB (Homo sapiens): relations recorded in curated interaction databases

PMPCB interacts with AARS2 (BioGRID) [PMID 32877691]; ABCB7 (BioGRID) [PMID 32877691]; ABHD10 (BioGRID) [PMID 31536960, 32877691]; ACAD9 (BioGRID) [PMID 32877691]; ACADM (BioGRID) [PMID 32877691]; ACAT1 (BioGRID) [PMID 32877691]; ACOT1 (BioGRID) [PMID 32877691]; ACOT2 (BioGRID) [PMID 32877691]; ACP6 (BioGRID) [PMID 27499296]; ACSF2 (BioGRID) [PMID 31536960]; ADCK1 (BioGRID) [PMID 27499296]; ADCK2 (BioGRID) [PMID 27499296]; ADCK5 (BioGRID) [PMID 27499296]; AFG1L (BioGRID) [PMID 27499296]; AFG3L2 (BioGRID) [PMID 32877691]; AIMP2 (BioGRID) [PMID 35546148]; AK4 (BioGRID) [PMID 32877691]; ALAS1 (BioGRID) [PMID 32877691]; ALDH2 (BioGRID) [PMID 32877691]; ALDH4A1 (BioGRID) [PMID 32877691]; AMY1A (IntAct/BioGRID) [PMID 26186194, 28514442, 33961781]; AMY1B (IntAct/BioGRID) [PMID 26186194, 28514442, 33961781]; AMY1C (IntAct/BioGRID) [PMID 26186194, 28514442, 33961781]; ANGEL2 (BioGRID) [PMID 32877691]; ANXA5 (BioGRID) [PMID 31536960].
PMPCB interacts with ATP5F1A (BioGRID) [PMID 27499296]; ATP5F1B (BioGRID) [PMID 32877691]; ATP5F1D (BioGRID) [PMID 32877691]; ATP5MF-PTCD1 (BioGRID) [PMID 32877691]; ATP5PB (BioGRID) [PMID 32877691]; ATP5PD (BioGRID) [PMID 32877691]; ATP5PF (BioGRID) [PMID 32877691]; ATP5PO (BioGRID) [PMID 32877691]; ATPAF1 (BioGRID) [PMID 32877691]; BCKDHA (BioGRID) [PMID 32877691]; BCS1L (BioGRID) [PMID 32877691]; BIRC3 (BioGRID) [PMID 30948266]; BOLA1 (BioGRID) [PMID 27499296]; C15orf48 (BioGRID) [PMID 27499296]; CARS2 (BioGRID) [PMID 32877691]; CCDC69 (BioGRID) [PMID 28514442, 33961781]; CCNF (BioGRID) [PMID 36114006]; CCS (BioGRID) [PMID 31536960]; CDK5RAP1 (BioGRID) [PMID 32877691]; CDRT15 (BioGRID) [PMID 26186194]; CEP290 (IntAct/BioGRID) [PMID 26638075]; CFTR (IntAct) [PMID 36012204]; CGB2 (BioGRID) [PMID 33961781]; CHCHD2 (BioGRID) [PMID 27499296]; CISD3 (BioGRID) [PMID 27499296].
PMPCB interacts with CLEC16A (BioGRID) [PMID 36538041]; CLPP (IntAct/BioGRID) [PMID 26058080, 32628020]; CLPX (BioGRID) [PMID 32877691]; COQ10A (BioGRID) [PMID 27499296]; COQ3 (BioGRID) [PMID 33961781]; COQ5 (BioGRID) [PMID 27499296]; COQ6 (BioGRID) [PMID 27499296]; COQ7 (BioGRID) [PMID 27499296]; COQ8A (IntAct/BioGRID) [PMID 27499296, 32707033]; COQ8B (IntAct/BioGRID) [PMID 27499296, 32707033, 32877691]; COQ9 (BioGRID) [PMID 27499296]; COX4I1 (BioGRID) [PMID 32877691]; COX5A (BioGRID) [PMID 32877691]; CREG1 (BioGRID) [PMID 31536960]; CS (BioGRID) [PMID 32877691]; CUL3 (BioGRID) [PMID 35563538]; DAP3 (BioGRID) [PMID 32877691]; DBT (BioGRID) [PMID 32877691]; DDX28 (BioGRID) [PMID 32877691]; DEFB1 (IntAct/BioGRID) [PMID 28514442, 33961781]; DES (BioGRID) [PMID 33961781]; DHRS4 (BioGRID) [PMID 27499296]; DHTKD1 (BioGRID) [PMID 32877691]; DHX30 (BioGRID) [PMID 32877691]; DLAT (BioGRID) [PMID 32877691].
PMPCB interacts with DLST (BioGRID) [PMID 32877691]; DNAJA3 (BioGRID) [PMID 33957083]; DNAJC6 (BioGRID) [PMID 28675297]; DNAJC8 (BioGRID) [PMID 33957083, 33961781]; DUSP14 (BioGRID) [PMID 28675297]; DUSP23 (BioGRID) [PMID 28675297]; DUSP26 (BioGRID) [PMID 28675297]; ECH1 (BioGRID) [PMID 32877691]; ECHS1 (BioGRID) [PMID 32877691]; ECI2 (BioGRID) [PMID 32877691]; ECSIT (BioGRID) [PMID 32877691]; ELAC2 (BioGRID) [PMID 32877691]; ENO1 (BioGRID) [PMID 22658674]; ERAL1 (BioGRID) [PMID 32877691]; ETFA (BioGRID) [PMID 32877691]; ETFB (BioGRID) [PMID 32877691]; FASTKD2 (BioGRID) [PMID 32877691]; FASTKD3 (IntAct) [PMID 20869947]; FASTKD5 (BioGRID) [PMID 32877691]; FBXO32 (BioGRID) [PMID 33462405]; FDX2 (BioGRID) [PMID 31536960]; FMC1 (BioGRID) [PMID 27499296]; FOXRED1 (BioGRID) [PMID 25678554]; FXN (BioGRID/HPRD) [PMID 9700204]; GADD45GIP1 (BioGRID) [PMID 32877691].
PMPCB interacts with GATB (BioGRID) [PMID 32877691]; GATC (BioGRID) [PMID 32877691]; GCDH (BioGRID) [PMID 32877691]; GFM1 (BioGRID) [PMID 32877691]; GLS (BioGRID) [PMID 32877691]; GLUD1 (BioGRID) [PMID 32877691]; GMPS (BioGRID) [PMID 31536960]; GRPEL1 (BioGRID) [PMID 32877691]; GRSF1 (BioGRID) [PMID 32877691]; GSTO1 (BioGRID) [PMID 31536960]; GTPBP10 (BioGRID) [PMID 32877691]; GTPBP3 (BioGRID) [PMID 32877691]; HADH (BioGRID) [PMID 32877691]; HADHA (BioGRID) [PMID 32877691]; HARS2 (BioGRID) [PMID 32877691]; HCRT (BioGRID) [PMID 33961781]; HDHD5 (BioGRID) [PMID 27499296]; HINT2 (BioGRID) [PMID 32877691]; HNRNPA3 (BioGRID) [PMID 32877691]; HNRNPAB (BioGRID) [PMID 32877691, 35831314]; HNRNPDL (BioGRID) [PMID 32877691]; HNRNPL (BioGRID) [PMID 32877691]; HSD17B10 (BioGRID) [PMID 31536960, 32877691]; HSDL2 (BioGRID) [PMID 32877691]; HSPA9 (BioGRID) [PMID 32877691].
PMPCB interacts with HSPD1 (IntAct/BioGRID) [PMID 29568061, 32877691]; HSPE1 (BioGRID) [PMID 32877691]; IARS2 (BioGRID) [PMID 32877691]; IBA57 (BioGRID) [PMID 32877691]; IVD (BioGRID) [PMID 27499296]; JPT1 (BioGRID) [PMID 22939629]; JUN (IntAct) [PMID 25609649]; KGD4 (BioGRID) [PMID 32877691]; KRT75 (BioGRID) [PMID 33961781]; KRT86 (BioGRID) [PMID 33961781]; KRTAP13-2 (BioGRID) [PMID 33961781]; LARS2 (BioGRID) [PMID 32877691]; LETM1 (BioGRID) [PMID 32877691]; LGALS9 (BioGRID) [PMID 31995728]; LINC02872 (BioGRID) [PMID 33961781]; LRPPRC (BioGRID) [PMID 32877691]; LRRK2 (IntAct) [PMID 31046837]; LYPLAL1 (BioGRID) [PMID 32877691]; LYRM2 (BioGRID) [PMID 27499296]; LYRM4 (BioGRID) [PMID 27499296, 32877691]; MAGIX (BioGRID) [PMID 26186194, 33961781]; MAIP1 (BioGRID) [PMID 27499296]; MARK3 (IntAct/BioGRID/HPRD) [PMID 16169070]; MAX (BIND) [PMID 12808131]; MCCC2 (BioGRID) [PMID 27499296].
PMPCB interacts with MDH2 (BioGRID) [PMID 32877691]; ME2 (BioGRID) [PMID 32877691]; MEI1 (BioGRID) [PMID 33961781]; MGST3 (IntAct) [PMID 29568061]; MINPP1 (BioGRID) [PMID 31536960]; MMAB (BioGRID) [PMID 32877691, 33961781]; MOV10 (BioGRID) [PMID 22658674]; MRM1 (BioGRID) [PMID 29568061]; MRM3 (IntAct/BioGRID) [PMID 26186194, 28514442, 32877691, 33961781]; MRPL1 (BioGRID) [PMID 32877691]; MRPL10 (BioGRID) [PMID 32877691]; MRPL12 (BioGRID) [PMID 32877691]; MRPL13 (BioGRID) [PMID 32877691]; MRPL14 (BioGRID) [PMID 32877691]; MRPL15 (BioGRID) [PMID 32877691]; MRPL16 (BioGRID) [PMID 32877691]; MRPL17 (BioGRID) [PMID 32877691]; MRPL18 (BioGRID) [PMID 32877691]; MRPL19 (BioGRID) [PMID 32877691]; MRPL2 (BioGRID) [PMID 32877691]; MRPL20 (BioGRID) [PMID 32877691]; MRPL21 (BioGRID) [PMID 32877691]; MRPL22 (BioGRID) [PMID 32877691]; MRPL23 (BioGRID) [PMID 32877691]; MRPL24 (BioGRID) [PMID 32877691].
PMPCB interacts with MRPL27 (BioGRID) [PMID 32877691]; MRPL28 (BioGRID) [PMID 32877691]; MRPL3 (BioGRID) [PMID 32877691]; MRPL30 (BioGRID) [PMID 32877691]; MRPL32 (BioGRID) [PMID 32877691]; MRPL37 (BioGRID) [PMID 32877691]; MRPL38 (BioGRID) [PMID 32877691]; MRPL39 (BioGRID) [PMID 32877691]; MRPL4 (BioGRID) [PMID 32877691]; MRPL40 (BioGRID) [PMID 32877691]; MRPL41 (BioGRID) [PMID 32877691]; MRPL42 (BioGRID) [PMID 32877691]; MRPL43 (BioGRID) [PMID 32877691]; MRPL44 (BioGRID) [PMID 32877691]; MRPL45 (BioGRID) [PMID 32877691]; MRPL46 (BioGRID) [PMID 32877691]; MRPL47 (BioGRID) [PMID 32877691]; MRPL48 (BioGRID) [PMID 32877691]; MRPL49 (BioGRID) [PMID 32877691]; MRPL50 (BioGRID) [PMID 32877691]; MRPL51 (BioGRID) [PMID 32877691]; MRPL52 (BioGRID) [PMID 32877691]; MRPL53 (BioGRID) [PMID 32877691]; MRPL55 (BioGRID) [PMID 32877691]; MRPL57 (BioGRID) [PMID 32877691].
PMPCB interacts with MRPL58 (IntAct/BioGRID) [PMID 20186120, 32877691]; MRPL9 (BioGRID) [PMID 32877691]; MRPS10 (BioGRID) [PMID 32877691]; MRPS14 (BioGRID) [PMID 32877691]; MRPS16 (BioGRID) [PMID 32877691]; MRPS17 (BioGRID) [PMID 32877691]; MRPS18A (BioGRID) [PMID 32877691]; MRPS18B (BioGRID) [PMID 32877691]; MRPS18C (BioGRID) [PMID 32877691]; MRPS2 (BioGRID) [PMID 32877691]; MRPS22 (BioGRID) [PMID 32877691]; MRPS23 (BioGRID) [PMID 32877691]; MRPS24 (BioGRID) [PMID 32877691]; MRPS25 (BioGRID) [PMID 32877691]; MRPS26 (BioGRID) [PMID 32877691]; MRPS27 (BioGRID) [PMID 32877691]; MRPS28 (BioGRID) [PMID 32877691]; MRPS30 (BioGRID) [PMID 32877691]; MRPS31 (BioGRID) [PMID 32877691]; MRPS33 (BioGRID) [PMID 32877691]; MRPS34 (BioGRID) [PMID 32877691]; MRPS35 (BioGRID) [PMID 32877691]; MRPS5 (BioGRID) [PMID 32877691]; MRPS6 (BioGRID) [PMID 32877691]; MRPS7 (BioGRID) [PMID 32877691].
PMPCB interacts with MRPS9 (BioGRID) [PMID 32877691]; MTERF3 (BioGRID) [PMID 32877691]; MTHFD2 (BioGRID) [PMID 32877691]; MTIF2 (BioGRID) [PMID 32877691]; MTNAP1 (BioGRID) [PMID 32877691]; MTRF1L (BioGRID) [PMID 32877691]; MYC (BIND/BioGRID) [PMID 12808131, 29467282]; MYH9 (BioGRID) [PMID 35271311]; NAXE (BioGRID) [PMID 31536960]; NDUFA12 (BioGRID) [PMID 32877691]; NDUFA2 (BioGRID) [PMID 32877691]; NDUFA5 (BioGRID) [PMID 32877691]; NDUFA6 (BioGRID) [PMID 32877691]; NDUFA7 (BioGRID) [PMID 32877691]; NDUFA9 (BioGRID) [PMID 32877691]; NDUFAB1 (BioGRID) [PMID 32877691]; NDUFAF1 (BioGRID) [PMID 32877691]; NDUFAF2 (BioGRID) [PMID 32877691]; NDUFAF3 (BioGRID) [PMID 32877691]; NDUFAF4 (BioGRID) [PMID 27499296, 32877691]; NDUFAF8 (BioGRID) [PMID 27499296]; NDUFS1 (BioGRID) [PMID 32877691]; NDUFS2 (BioGRID) [PMID 32877691]; NDUFS3 (BioGRID) [PMID 27499296, 32877691]; NDUFS4 (BioGRID) [PMID 32877691].
PMPCB interacts with NDUFS6 (BioGRID) [PMID 32877691]; NDUFS7 (BioGRID) [PMID 32877691]; NDUFS8 (BioGRID) [PMID 32877691]; NDUFV1 (BioGRID) [PMID 32877691]; NDUFV2 (BioGRID) [PMID 32877691]; NDUFV3 (BioGRID) [PMID 32877691]; NFATC2 (BioGRID) [PMID 27637333]; NFS1 (BioGRID) [PMID 32877691]; NIN (IntAct/BioGRID) [PMID 26638075]; NIPSNAP1 (BioGRID) [PMID 32877691]; NIT1 (BioGRID) [PMID 27499296]; NIT2 (BioGRID) [PMID 31536960]; NME4 (BioGRID) [PMID 27499296, 32877691]; NNT (BioGRID) [PMID 32877691]; NPPA (IntAct/BioGRID) [PMID 28514442, 33961781]; NPPB (BioGRID) [PMID 33961781]; NPSR1 (IntAct/BioGRID) [PMID 28298427]; NT5DC2 (BioGRID) [PMID 32877691]; NUBPL (BioGRID) [PMID 32877691]; NUP50 (BioGRID) [PMID 35831314]; NVL (BioGRID) [PMID 35271311]; NXF1 (BioGRID) [PMID 22658674]; OAT (BioGRID) [PMID 32877691]; OCIAD1 (BioGRID) [PMID 27499296]; ODAPH (IntAct/BioGRID) [PMID 28514442, 33961781].
PMPCB interacts with OGDH (BioGRID) [PMID 32877691]; OGDHL (BioGRID) [PMID 32877691]; OGT (BioGRID) [PMID 35831314]; OXA1L (BioGRID) [PMID 32877691]; OXCT2 (BioGRID) [PMID 27499296]; PABPN1L (BioGRID) [PMID 33961781]; PAK4 (IntAct/BioGRID) [PMID 32707033]; PAK5 (BioGRID) [PMID 27499296]; PAM16 (BioGRID) [PMID 32877691]; PCK2 (BioGRID) [PMID 31536960]; PCNA (IntAct) [PMID 26030842]; PDE12 (BioGRID) [PMID 32877691]; PDHA1 (BioGRID) [PMID 32877691]; PDHB (BioGRID) [PMID 32877691]; PDHX (BioGRID) [PMID 32877691]; PDK1 (IntAct/BioGRID) [PMID 29568061]; PDK3 (BioGRID) [PMID 32877691]; PDP1 (IntAct/BioGRID) [PMID 27880917]; PDPR (BioGRID) [PMID 32877691]; PHB1 (BioGRID) [PMID 32877691]; PHYHIPL (BioGRID) [PMID 27499296]; PMPCA (IntAct/BioGRID/HPRD) [PMID 10942759, 26344197, 28514442, 31536960, 32877691, 33961781]; PNPLA8 (BioGRID) [PMID 32877691]; PNPT1 (BioGRID) [PMID 26344197, 32877691]; POGLUT3 (BioGRID) [PMID 31536960].
PMPCB interacts with POLDIP2 (BioGRID) [PMID 32877691]; POLG (BioGRID) [PMID 32877691]; POLRMT (BioGRID) [PMID 32877691]; PPA1 (BioGRID) [PMID 31536960]; PPA2 (BioGRID) [PMID 32877691]; PPIF (BioGRID) [PMID 32877691]; PPM1K (BioGRID) [PMID 27499296]; PPP4R1 (IntAct/BioGRID) [PMID 26186194, 28514442, 33961781]; PPP4R2 (BioGRID) [PMID 33961781]; PPP4R3A (IntAct/BioGRID) [PMID 26186194, 28514442, 33961781]; PPP4R3B (IntAct/BioGRID) [PMID 26186194, 28514442, 33961781]; PRDX3 (BioGRID) [PMID 32877691]; PRDX5 (BioGRID) [PMID 26344197]; PREPL (BioGRID) [PMID 32877691]; PRKN (BioGRID) [PMID 35256949, 35509820]; PTCD3 (BioGRID) [PMID 32877691]; PTGER4 (IntAct/BioGRID) [PMID 28298427]; PTPMT1 (BioGRID) [PMID 27499296]; PTPN7 (BioGRID) [PMID 27432908, 28675297]; PYCR1 (BioGRID) [PMID 32877691]; PYCR2 (BioGRID) [PMID 32877691]; QRSL1 (BioGRID) [PMID 32877691]; RCC1L (BioGRID) [PMID 27499296]; RECQL4 (BioGRID) [PMID 29229926]; RHOG (BioGRID) [PMID 31871319].
PMPCB interacts with RPA2 (BioGRID) [PMID 22939629]; RPRD1A (BioGRID) [PMID 35831314]; RTN4IP1 (BioGRID) [PMID 32877691]; SBF2 (IntAct/BioGRID) [PMID 27880917]; SERF2 (BioGRID) [PMID 33961781]; SHMT2 (BioGRID) [PMID 22658674, 32877691]; SIRT4 (IntAct) [PMID 25525879]; SLC11A2 (BioGRID) [PMID 35271311]; SLC30A9 (BioGRID) [PMID 32877691]; SLIRP (BioGRID) [PMID 32877691]; SOCS2 (BioGRID) [PMID 28883622]; SOST (IntAct/BioGRID) [PMID 28514442, 33961781]; SPATA20 (BioGRID) [PMID 27499296]; SPINK2 (IntAct/BioGRID) [PMID 28514442, 33961781]; SPRYD4 (BioGRID) [PMID 27499296]; STOML2 (BioGRID) [PMID 32877691]; SUCLA2 (BioGRID) [PMID 31536960, 32877691]; SUCLG1 (BioGRID) [PMID 31536960]; SUCLG2 (BioGRID) [PMID 31536960]; TACO1 (BioGRID) [PMID 32877691]; TAF1 (BIND) [PMID 12808131]; TAMM41 (BioGRID) [PMID 27499296]; TBCK (IntAct/BioGRID) [PMID 32707033]; THEM4 (BioGRID) [PMID 32877691]; THG1L (BioGRID) [PMID 32877691].
PMPCB interacts with THNSL1 (BioGRID) [PMID 32877691]; TIMM44 (BioGRID) [PMID 32877691]; TPI1 (BioGRID) [PMID 31536960]; TRIM25 (BioGRID) [PMID 29117863]; TRIM28 (BioGRID) [PMID 29955894]; TRIM67 (BioGRID) [PMID 36215168]; TRMT10C (BioGRID) [PMID 32877691]; TRMT61B (IntAct/BioGRID) [PMID 29568061, 32877691]; TRUB2 (BioGRID) [PMID 27499296]; TWNK (BioGRID) [PMID 32877691]; TXNL1 (BioGRID) [PMID 31536960]; UQCRC1 (BioGRID) [PMID 32877691]; UQCRC2 (BioGRID) [PMID 32877691]; VARS2 (BioGRID) [PMID 32877691]; VWA8 (BioGRID) [PMID 32877691]; WARS2 (BioGRID) [PMID 32877691]; WTAP (BioGRID) [PMID 22939629]; ZRANB1 (BioGRID) [PMID 35944360].
PMPCB is affected by zinc(2+) (IntAct) [PMID 14681455, 32443488].
PMPCB is in a complex with PMPCA (IntAct) [PMID 14681455, 32443488].